Pathway: Bosutinib Inhibition of BCR-ABL
Species: Homo sapiens
Database: PathWhiz, Enrichment Map gene sets
Identifier: PW032596

Genes (18):
BAD BCL2L1 CBL CDKN1B CRK CRKL GAB2 GRB2 JAK2 MDM2 MTOR MYC PIK3R1 RPS6KB1 SKP2 SOS1 STAT5A TP53
